hypochromic macrocytic anemia
Mus musculus, Mouse Genome Informatics, Mammalian Phenotype annotations of single-gene genotypes

hemoglobin deficiency resulting from a reduction in the concentration of hemoglobin in red cells, where the erythrocyte corpuscular volume is larger than normal

Identifier: MP:0008389
Synonyms: hypochromic macrocytic anaemia; macrocytic hypochromic anaemia; macrocytic hypochromic anemia
Parent terms: is a macrocytic anemia; is a hypochromic anemia

Genes whose perturbation gives this phenotype (1):
- Polg (polymerase (DNA directed), gamma): Polg<tm1.1Lrsn>/Polg<tm1.1Lrsn> PMID:15164064
